# ELK4 (ETS transcription factor ELK4)

Organism: Homo sapiens
Source: ChEA3, ARCHS4 co-expression library
Content: the 300 genes whose expression follows the factor's most closely across public RNA-seq samples

Co-expressed genes (300):
SMG1, LNPEP, ATP11B, UTRN, MBNL1, ETS1, UHMK1, SP1, NUFIP2, RNF169, DMXL1, ATM, SLFN5, AFF1, PTBP3, SLC45A3, VPS13D, KLK4, LPP, DDX17, TRIP12, TPT1, NFAT5, IKZF1, ERBIN,
ZC3H11A, C2orf92, BIRC6, MED13L, WDR26, SMCR8, SMG1P1, STEAP2, KMT2D, MED13, LRBA, TCF20, WNK1, DENND11, IQGAP1, GVINP1, JADE2, APOL6, STRN, PPTC7, NR2C2, USP34, DDI2, AHNAK, FAM120A,
NIN, ASXL2, USP24, MACF1, POTEI, EIF4B, CFLAR, ZDHHC20, BCL2, ESYT2, KDM2A, RASSF3, VPS13C, ERAP1, KDM7A, PDS5A, DDX6, SRRM2, UBR5, SMCHD1, OGT, PURB, NKX3-1, WIPF1, KLF13,
MLLT6, RNF213, KMT2C, ZNF217, IL6ST, PCNX1, RBL2, ZBTB37, UBR4, CRYBG1, SETX, SFT2D2, DICER1, ACTR2, ANO7, HIPK1, MBD2, PLEKHA2, PAK2, CNOT1, DOCK8, OR51C1, PTAR1, MALT1, ABCC4,
PHC3, XRN1, PDE7A, TRRAP, DOCK2, EP300, CCDC88C, ACP3, KLK3, MCL1, NSD1, OR52Y1P, TM9SF3, GPBP1L1, KAT6A, DYRK1A, COXFA4, MAP3K1, HNRNPU, MDFIC, SMG1P3, HUWE1, SPCS3, EFCAB14, MAP3K2,
GATAD2B, SP3, DOCK10, LIMD1, CDKN1B, NCOA2, TAF1, TRPM7, DNAJC13, TCF7, MARF1, AKAP13, EMB, PRKAA1, TRANK1, AFF4, HIPK3, TAP2, ATL3, OR51E2, CYLD, TGFBR2, TMPRSS2, UGGT1, SPG11,
CDK12, VPS13B, NDUFB11, COX6A1, IGHD1-1, IGHD1-14, IGHD1-20, IGHD1-26, IGHD1-7, IGHD1OR15-1A, IGHD1OR15-1B, IGHD2-21, IGHD4-11, IGHD4-17, IGHD4-23, IGHD4-4, IGHD4OR15-4A, IGHD4OR15-4B, IGHD5-12, IGHD5-18, IGHD5-24, IGHD5-5, IGHD5OR15-5A, IGHD5OR15-5B, IGHD6-13,
IGHD6-19, IGHD6-25, IGHD6-6, IGHD7-27, IGHVIII-22-2, TRBD1, TRDD1, TRDD2, TRDD3, NMTRS-TGA3-1, TRIM60P10Y, ELOCP4, IGHD3OR15-3A, IGHD3OR15-3B, KRTAP5-14P, RIC1, EPB41, ARHGEF12, USP7, TSPY21P, PARP14, HERC1, PDLIM5, ARFGEF1, RANBP2,
YWHAEP2, WDR82, ANAPC11, ELOCP13, RTL8C, CHD3, TSPY16P, ARFGEF2, NOTCH2, HELZ, RBM33, NDUFB8, SMARCA2, NDUFA11, PTPRC, ATXN7, BLTP1, ITGA4, IGHD2OR15-2A, IGHD2OR15-2B, MYSM1, SLK, STK4, ATG2B, ELOCP9,
KHNYN, EDEM1, ROMO1, SSH2, HIVEP2, ERAP2, MTND3P3, CDY8P, VPS13A, COX8A, NDUFS5, MYCBP2, CEP192, PUM2, SEC16A, SETD7, SLC12A6, ZFP91, NDUFA13, LY75, BLTP2, TASOR2, GIMAP8, STAT1, PFN1P2,
TMEM63A, TRPM8, PPP4R3A, NUS1, DYNLL1, DOCK11, UBP1, TBCB, SFPQ, AHR, SRP14, AKNA, PHPT1, WASH5P, NUP153, LEF1, RALGAPA2, ELOB, GOLGB1, TBC1D2B, PIK3R1, AHCTF1, BRWD3, KMT2A, GNA13,
COX5B, CUTA, PANK3, RPS6KA3, ROCK1, PAFAH1B3, NCAPD3, SLMAP, RREB1, STAT6, CD2AP, ATP8B2, CAB39, TIMM13, PRDM2, SRCAP, OSBPL8, ERGIC1, ACAP2, TC2N, ABHD2, UQCRC1, USF3, CREBBP, SLC7A6
